Organism: Homo sapiens
Source: ChEA3 tissue library, muscle
Content: genes co-expressed with the factor in samples of this tissue

Co-expressed genes (300):
CLASRP, ENKD1, LRCH4, INO80E, LIME1, TMEM222, YJU2B, ATG4B, PAF1, RING1, UBE2J2, INPP5E, TRMT2A, USP20, ACAP3, SART1, TCEA2, RAB11B, STK11IP, AUP1, STX10, FKBP8, HDAC10, CRTC2, CLCN7,
TARBP2, CIZ1, TAF6, COASY, RFNG, FBXL6, CCS, PTPN23, ZNF446, CNOT3, MED16, SNAPC4, GLI4, TRMT1, RANBP3, INTS15, TMEM175, C11orf68, TAF1C, ZFTRAF1, POLR2E, VPS9D1, ZNF444, ANAPC2, FZR1,
RP4-583P15.15, XAB2, OTUD5, SCAF1, PTOV1, GIT1, PHF1, SCAMP3, DPH7, TMEM259, ZNF775, RAB24, FHIP2B, E4F1, CEP131, BTBD2, ZMIZ2, QTRT1, ZDHHC8, SPOUT1, ACD, RBM42, ZDHHC1, GPR108, STARD3,
ZNF692, TEPSIN, DXO, ATP6V0C, PPP6R1, MBD6, SELENOO, TMEM39B, INAFM1, CHMP1A, CSNK1G2, PRKRIP1, UBALD1, NELFB, ABHD8, RHBDD3, ZFPL1, GET3, GPR137, SUPT5H, ARMC7, MINK1, GMEB2, ZNF580, ZNF513,
PNKP, BORCS8-MEF2B, PIDD1, ATN1, AMDHD2, WRAP73, TEX264, ZNF777, CRTC1, FBRS, KPTN, TOR2A, SLC35H1, ANKRD13B, ATP13A1, NOC4L, STX4, ZFYVE19, SPPL2B, SCYL1, SORBS3, ABHD17A, TYK2, ESS2, WBP2,
TBC1D10B, INO80B, DDRGK1, CDK9, GPX4, MROH6, GNB2, TMEM86B, MEN1, SH3GLB2, NDOR1, SIRT6, LZTR1, IKBKG, RUSC1, PRPF6, TBL3, PQBP1, ZFAND2B, TUT1, SF3A2, NUCB1, AAMP, ZNF598, TRABD,
LHPP, SNX8, CTDSP1, TRAPPC14, TRMT61A, MED29, RBCK1, MED15, ARHGEF1, CHERP, PIP4P1, ENTREP3, TUBG2, CENPT, COPS6, HSPBP1, GTF2H4, IRF3, MBD1, SAXO4, TRIR, TTC31, LRRC45, ZGLP1, NME3,
RNF167, C8orf82, JOSD2, CCDC124, FIZ1, DCTN2, LZTS2, CTB-50L17.10, GAA, TFPT, EGLN2, PPP1R12C, MEPCE, AAAS, TPRN, CDIPT, RHOT2, URM1, UBE2I, TPRA1, ZC3H3, KRI1, GDPD3, GRINA, RPUSD1,
SPATA20, TRIM3, LRRC14, GGA3, HMG20B, KLHL17, MOSPD3, NAA80, DCAF15, SYVN1, PAXX, ZNF653, MUS81, SNRNP70, FLYWCH1, EML3, AGPAT1, TMEM115, PEX14, DEAF1, PRCC, FAM234A, AIP, ZNF384, ABCB8,
MLST8, YIPF3, PIGQ, SSNA1, CDK11A, SSBP4, FAM50A, FBF1, KAT2A, CFAP410, RPL28, ZNF408, UBTF, CSNK1D, AKT1S1, MCOLN1, AXIN1, ATAD3A, ZNF282, SLC75A1, MAPK11, PKN1, MAP3K6, SAFB, SLC9A5,
FAAP100, TMEM129, CHKB, TOP3B, RFXANK, SYMPK, SPATC1L, ADAMTS13, NFKBIL1, RBM10, SSH3, PCED1A, GIGYF1, CAPZB, UPF1, DCTN1, ADCK5, RXRB, SGSM3, OGFR, RECQL5, SHARPIN, TAB1, TRAPPC1, LEMD2,
TAOK2, NADK, STK32C, PTDSS2, RALY, RHBDD2, SDF4, AKAP17A, WASH3P, MXD4, WIZ, WASH7P, COPE, FLYWCH2, FAM174C, PIH1D1, LCAT, ZNF212, DUS3L, KLC2, CAPN1, AP2A1, CCDC22, NPRL3, LONP1

Transcription factor: CXXC1 (CXXC finger protein 1)
